# regulation of cell growth by extracellular stimulus

Organism: Macaca mulatta
Source: Gene Ontology annotations
Aspect: biological process
Evidence codes: IEA electronic annotation

Any process in which external signals modulate the frequency, rate or extent of cell growth, the irreversible increase in size of a cell over time.

Genes annotated directly (1):
- KIF26A (kinesin family member 26A): involved in, IEA

Identifier: GO:0001560
Synonyms: interpretation of external signals that regulate cell growth; regulation of cell growth by detection of exogenous stimulus; regulation of cell growth by sensing of exogenous stimulus; regulation of growth by exogenous signal; regulation of growth by exogenous stimuli; regulation of growth by exogenous stimulus
Parent terms: is a regulation of cell growth; part of cellular response to stimulus
